GO term: regulation of glucose metabolic process
Species: Sus scrofa
Database: Gene Ontology annotations
Description: Any process that modulates the rate, frequency or extent of glucose metabolism. Glucose metabolic processes are the chemical reactions and pathways involving glucose, the aldohexose gluco-hexose.
Identifier: GO:0010906
Synonyms: regulation of glucose metabolism
Parent terms: is a regulation of carbohydrate metabolic process; is a regulation of small molecule metabolic process
Regulates: regulates glucose metabolic process
Child terms with annotated genes: regulation of gluconeogenesis (28); positive regulation of glucose metabolic process (18)
Aspect: biological process
Evidence codes: IBA biological aspect of ancestor; IEA electronic annotation

Genes annotated directly (5):
- BCKDK (branched chain keto acid dehydrogenase kinase): involved in, IBA
- PDK1 (pyruvate dehydrogenase kinase 1): involved in, IBA
- PDK2 (pyruvate dehydrogenase kinase 2): involved in, IBA; IEA
- PDK3 (pyruvate dehydrogenase kinase 3): involved in, IBA; IEA
- PDK4 (pyruvate dehydrogenase kinase 4): involved in, IBA; IEA

Genes annotated directly: involved in, IEA (10):
MLYCD FOXK2 TFF3 FOXK1 GNB3 INSR ACACB ZFP92 NCOA2 ADIPOQ

Further genes annotated to more specific terms (35):
- ACADM (acyl-CoA dehydrogenase medium chain)
- C1QTNF12 (C1q and TNF related 12)
- C1QTNF3 (C1q and TNF related 3)
- CREB1 (cAMP responsive element binding protein 1)
- CRY1 (cryptochrome circadian regulator 1)
- CTDSPL2 (CTD small phosphatase like 2)
- DGKQ (diacylglycerol kinase theta)
- DYRK2 (dual specificity tyrosine phosphorylation regulated kinase 2)
- EP300 (E1A binding protein p300)
- EPM2AIP1 (EPM2A interacting protein 1)
- ERFE (erythroferrone)
- FBP1 (fructose-bisphosphatase 1)
- FOXO1 (forkhead box O1)
- GCG (glucagon)
- GNMT (glycine N-methyltransferase)
- IGF1 (insulin like growth factor 1)
- INS (insulin)
- IRS1 (insulin receptor substrate 1)
- IRS2 (insulin receptor substrate 2)
- KAT2A (lysine acetyltransferase 2A)
- MTCL2 (microtubule crosslinking factor 2)
- NNMT (nicotinamide N-methyltransferase)
- NR0B1 (nuclear receptor subfamily 0 group B member 1)
- OGT (O-linked N-acetylglucosamine (GlcNAc) transferase)
- PHKA1 (phosphorylase kinase regulatory subunit alpha 1)
- PPARGC1A (PPARG coactivator 1 alpha)
- PRKAG1 (protein kinase AMP-activated non-catalytic subunit gamma 1)
- PRKAG3 (protein kinase AMP-activated non-catalytic subunit gamma 3)
- PTH (parathyroid hormone)
- SIK1 (salt inducible kinase 1)
- SIRT6 (sirtuin 6)
- SLC45A3 (solute carrier family 45 member 3)
- TCF7L2 (transcription factor 7 like 2)
- USP7 (ubiquitin specific peptidase 7)
- ZNF692 (zinc finger protein 692)
